microRNA set: ATP8A1
Species: Homo sapiens
Database: miEAA, NPInter mature

microRNAs (139):
hsa-miR-101-3p, hsa-miR-103a-2-5p, hsa-miR-105-3p, hsa-miR-106a-3p, hsa-miR-106b-3p, hsa-miR-107, hsa-miR-10b-3p, hsa-miR-1179, hsa-miR-1224-3p, hsa-miR-1256, hsa-miR-1261, hsa-miR-1267, hsa-miR-1271-5p, hsa-miR-128-3p, hsa-miR-1285-3p, hsa-miR-1301-3p, hsa-miR-1303, hsa-miR-138-2-3p, hsa-miR-140-3p, hsa-miR-141-3p, hsa-miR-144-3p, hsa-miR-145-3p, hsa-miR-1468-5p, hsa-miR-146b-3p, hsa-miR-148a-3p,
hsa-miR-148b-3p, hsa-miR-152-3p, hsa-miR-153-3p, hsa-miR-15a-3p, hsa-miR-15b-3p, hsa-miR-16-1-3p, hsa-miR-17-3p, hsa-miR-181a-3p, hsa-miR-181b-5p, hsa-miR-181c-3p, hsa-miR-181d-5p, hsa-miR-182-3p, hsa-miR-194-5p, hsa-miR-195-3p, hsa-miR-200a-3p, hsa-miR-200b-3p, hsa-miR-200c-3p, hsa-miR-2053, hsa-miR-20a-3p, hsa-miR-20b-3p, hsa-miR-2110, hsa-miR-214-3p, hsa-miR-216a-3p, hsa-miR-217-5p, hsa-miR-22-3p,
hsa-miR-221-3p, hsa-miR-224-3p, hsa-miR-26a-1-3p, hsa-miR-26a-2-3p, hsa-miR-302b-3p, hsa-miR-302d-3p, hsa-miR-31-3p, hsa-miR-3125, hsa-miR-3131, hsa-miR-3136-5p, hsa-miR-3138, hsa-miR-3143, hsa-miR-3144-3p, hsa-miR-3155a, hsa-miR-3160-3p, hsa-miR-3168, hsa-miR-33a-3p, hsa-miR-33b-3p, hsa-miR-34a-3p, hsa-miR-365a-3p, hsa-miR-3681-3p, hsa-miR-369-3p, hsa-miR-372-3p, hsa-miR-373-3p, hsa-miR-374a-3p,
hsa-miR-374b-3p, hsa-miR-378c, hsa-miR-382-3p, hsa-miR-409-3p, hsa-miR-422a, hsa-miR-424-3p, hsa-miR-425-3p, hsa-miR-4251, hsa-miR-4262, hsa-miR-4270, hsa-miR-4277, hsa-miR-4282, hsa-miR-429, hsa-miR-4291, hsa-miR-4297, hsa-miR-4300, hsa-miR-4307, hsa-miR-431-3p, hsa-miR-4311, hsa-miR-4324, hsa-miR-466, hsa-miR-484, hsa-miR-495-3p, hsa-miR-497-3p, hsa-miR-499a-3p,
hsa-miR-509-3-5p, hsa-miR-509-3p, hsa-miR-513b-5p, hsa-miR-520f-3p, hsa-miR-526b-3p, hsa-miR-545-3p, hsa-miR-548c-3p, hsa-miR-548l, hsa-miR-548u, hsa-miR-550a-5p, hsa-miR-551b-3p, hsa-miR-561-3p, hsa-miR-5688, hsa-miR-570-3p, hsa-miR-573, hsa-miR-576-3p, hsa-miR-577, hsa-miR-579-3p, hsa-miR-590-3p, hsa-miR-596, hsa-miR-606, hsa-miR-611, hsa-miR-612, hsa-miR-619-3p, hsa-miR-653-5p,
hsa-miR-655-3p, hsa-miR-662, hsa-miR-6807-3p, hsa-miR-708-3p, hsa-miR-761, hsa-miR-762, hsa-miR-767-3p, hsa-miR-802, hsa-miR-874-3p, hsa-miR-877-3p, hsa-miR-9-3p, hsa-miR-920, hsa-miR-93-3p, hsa-miR-96-3p
